Penicillium sp.: curated Gene Ontology annotations
Source: UniProt-GOA
Evidence codes: EXP inferred from experiment; IDA direct assay

lactose catabolic process (biological process, GO:0005990)
- lacA (Beta-galactosidase A): involved in, IDA PMID:11053867

3'-nucleotidase activity (molecular function, GO:0008254)
- P24504 (Nuclease PA3): enables, EXP PMID:1964878

beta-galactosidase activity (molecular function, GO:0004565)
- lacA: enables, IDA PMID:11053867

galactose binding (molecular function, GO:0005534)
- lacA: enables, IDA PMID:15491613

extracellular region (cellular component, GO:0005576)
- lacA: located in, IDA PMID:11053867
